Gene list: imaginal disc pattern formation (GO:0007447)
Species: Drosophila melanogaster
Database: FlyEnrichr library GO Biological Process GeneRIF Predicted zscore
Set type: genes predicted for the term from their co-expression with genes already linked to it

Genes (80):
- DCP2 (Decapping protein 2)
- Lam (Lamin)
- ed (echinoid)
- br (broad)
- ci (cubitus interruptus)
- sano (serrano)
- enok (enoki mushroom)
- Nrg (Neuroglian)
- psq (pipsqueak)
- trn (tartan)
- PlexB (Plexin B)
- fz2 (frizzled 2)
- ds (dachsous)
- dlp (dally-like)
- pod1 (pod1 coronin)
- Psi (P-element somatic inhibitor)
- Cirl (Calcium-independent receptor for alpha-latrotoxin)
- ec (echinus)
- kug (kugelei)
- Dlish (Dachs ligand with SH3s)
- heph (hephaestus)
- mTor (mechanistic Target of rapamycin)
- wg (wingless)
- Delta (delta)
- EcR (Ecdysone receptor)
- Tollo (tollo)
- spen (split ends)
- Sos (Son of sevenless)
- en (engrailed)
- AGO1 (Argonaute-1)
- CtBP (C-terminal Binding Protein)
- fj (four-jointed)
- rols (rolling pebbles)
- Rok (Rho kinase)
- klar (klarsicht)
- nkd (naked cuticle)
- mirr (mirror)
- Inx3 (Innexin 3)
- tara (taranis)
- uif (uninflatable)
- fs(1)h (female sterile (1) homeotic)
- brk (brinker)
- jing (jing)
- ihog (interference hedgehog)
- Gli (Gliotactin)
- pzg (putzig)
- grh (grainy head)
- Wnt5 (Wnt oncogene analog 5)
- gukh (GUK-holder)
- shg (shotgun)
- sd (scalloped)
- N (Notch)
- ttk (tramtrack)
- Ino80 (INO80 complex subunit)
- aop (anterior open)
- Inx2 (Innexin 2)
- Kdm2 (Lysine demethylase 2)
- fra (frazzled)
- hid (head involution defective)
- 18w (18 wheeler)
- Cad99C (Cadherin 99C)
- Egfr (Epidermal growth factor receptor)
- Ptp10D (Protein tyrosine phosphatase 10D)
- Ser (Serrate)
- ogre (optic ganglion reduced)
- pk (prickle)
- Nrx-IV (Neurexin IV)
- ft (fat)
- S (Star)
- drl (derailed)
- robo2 (roundabout 2)
- Src42A (Src oncogene at 42A)
- tkv (thickveins)
- bowl (brother of odd with entrails limited)
- zip (zipper)
- pon (partner of numb)
- Fas3 (Fasciclin 3)
- sinu (sinuous)
- PDZ-GEF (PDZ domain-containing guanine nucleotide exchange factor)
- Toll-7 (Toll-7)
